# congenital stationary night blindness 1D

Organism: Homo sapiens
Source: Rat Genome Database disease ontology annotations
Evidence codes: IAGP association of genotype and phenotype; ISS sequence or structural similarity

A congenital stationary night blindness characterized by a Riggs type of electroretinogram (proportionally reduced a- and b-waves) that has material basis in homozygous or compound heterozygous mutation in the SLC24A1 gene on chromosome 15q22.

Genes annotated directly (1):
- SLC24A1 (solute carrier family 24 member 1): IAGP from ClinVar; IAGP from OMIM; IAGP from ClinVar PMID:12037007; 7 more

Identifier: DOID:0110868
Synonyms: congenital stationary night blindness 1D autosomal recessive; congenital stationary night blindness, type 1D; CSNB1D; SLC24A1-RELATED DISORDERS
Parent terms: is a congenital stationary night blindness; is a autosomal recessive disease
